Relations of Homo sapiens CHMP6 in curated interaction databases, through Pathway Commons

CHMP6 interacts with ALDH1A2 (BioGRID) [PMID 33961781]; BAIAP2 (IntAct/BioGRID) [PMID 26496610]; CCDC8 (BioGRID) [PMID 24711643]; CDK13 (IntAct) [PMID 16730941]; CHMP4A (BIND) [PMID 14505570]; CHMP4B (IntAct/BioGRID) [PMID 14505570, 15511219, 16730941, 33961781]; CLK3 (IntAct/BioGRID) [PMID 32707033]; DNM2 (IntAct) [PMID 32814053]; EDEM1 (BioGRID) [PMID 32423001]; ELOF1 (IntAct/BioGRID/HPRD) [PMID 16730941]; HRAS (IntAct) [PMID 30194290]; KRAS (IntAct/BioGRID) [PMID 30194290]; MAPT (IntAct) [PMID 35063084]; METTL9 (IntAct/BioGRID/HPRD) [PMID 16730941]; NRAS (IntAct) [PMID 30194290]; NXN (BioGRID) [PMID 17353931]; ODR4 (BioGRID) [PMID 33961781]; PLEKHA4 (BioGRID) [PMID 31091453]; PRDM10 (IntAct/BioGRID) [PMID 30021884]; RAB17 (IntAct/BioGRID) [PMID 17353931]; RIPPLY1 (IntAct/BioGRID) [PMID 28514442]; SMN1 (IntAct) [PMID 32814053]; SMN2 (IntAct) [PMID 32814053]; SNF8 (BIND/BioGRID) [PMID 14505570, 16371348, 33961781]; SUN2 (IntAct/BioGRID) [PMID 28514442].
CHMP6 interacts with TBX5 (BioGRID) [PMID 35182466]; TLK2 (IntAct/BioGRID) [PMID 32707033]; TNPO3 (IntAct) [PMID 16730941]; TOP3B (BioGRID) [PMID 35748872]; TOR1A (IntAct) [PMID 32814053]; TRIM67 (BioGRID) [PMID 36215168]; TRPC4AP (IntAct) [PMID 16730941]; TSG101 (BioGRID) [PMID 27764233]; TTC19 (IntAct) [PMID 16730941]; UFSP2 (BioGRID) [PMID 33961781]; USP54 (IntAct) [PMID 19302785]; USP8 (IntAct) [PMID 19302785]; VPS25 (BIND/IntAct/BioGRID/HPRD) [PMID 14505570, 15511219, 16371348, 16730941, 16856878, 16973552 and 2 more]; VPS36 (BIND/BioGRID) [PMID 14505570, 33961781].
CHMP6 is in a complex with CHMP1A (IntAct/CORUM) [PMID 14519844, 14681455, 24034610, 24456136, 25150593, 26775243]; CHMP1B (IntAct/CORUM) [PMID 14519844, 14681455, 24034610, 24456136, 25150593, 26775243]; CHMP2A (IntAct/CORUM) [PMID 14519844, 14681455, 24034610, 24456136, 25150593, 26775243]; CHMP2B (IntAct/CORUM) [PMID 14519844, 14681455, 24034610, 24456136, 25150593, 26775243]; CHMP3 (IntAct/CORUM) [PMID 14519844, 14681455, 24034610, 24456136, 25150593, 26775243]; CHMP4A (IntAct/CORUM) [PMID 14519844, 14681455, 24034610, 24456136, 25150593, 26775243]; CHMP4B (IntAct/CORUM) [PMID 14519844, 14681455, 24034610, 24456136, 25150593, 26775243]; CHMP4C (IntAct/CORUM) [PMID 14519844, 14681455, 24034610, 24456136, 25150593, 26775243]; CHMP5 (IntAct/CORUM) [PMID 14519844, 14681455, 24034610, 24456136, 25150593, 26775243]; CHMP7 (IntAct) [PMID 14681455, 24034610, 24456136, 25150593, 26775243].